U5 snRNA 3'-end processing
Canis lupus familiaris, Gene Ontology annotations

Any process involved in forming the mature 3' end of a U5 snRNA molecule.

Identifier: GO:0034476
Synonyms: U5 snRNA 3' end processing
Parent terms: is a snRNA 3'-end processing
Aspect: biological process
Evidence codes: IBA biological aspect of ancestor; IEA electronic annotation

Genes annotated directly (3):
- EXOSC7 (exosome component 7): involved in, IBA; IEA
- EXOSC8 (exosome component 8): involved in, IEA
- EXOSC9 (exosome component 9): involved in, IBA; IEA
